# aspartate transmembrane transport

Organism: Aspergillus nidulans FGSC A4
Source: Gene Ontology annotations
Aspect: biological process
Evidence codes: IBA biological aspect of ancestor; IEA electronic annotation; IMP mutant phenotype

The process in which aspartate is transported across a lipid bilayer, from one side of a membrane to the other.

Genes annotated directly (3):
- ANIA_02875 (fructose-bisphosphate aldolase FBA1): acts upstream of or within, IMP PMID:20026236
- ANIA_08785 (citrin): involved in, IBA; IEA
- ANIA_10172 (putative mitochondrial 2-oxodicarboxylate carrier protein): involved in, IBA

Further genes annotated to more specific terms (1):
ANIA_06118

Identifier: GO:0015810
Parent terms: is a amino acid transmembrane transport; is a C4-dicarboxylate transport; is a acidic amino acid transport; is a nitrogen compound transport; is a carboxylic acid transmembrane transport
Child terms with annotated genes: L-aspartate transmembrane transport (3)
